Cold agglutinin disease
Homo sapiens, Enrichr library Rare Diseases AutoRIF ARCHS4 Predictions

Set type: genes associated with a disease
Resource: https://amp.pharm.mssm.edu/geneshot/

Genes (200):
ACSL1 ADAM8 ADCY7 ADGRE5 ADORA2A AKNA ALOX5 ANXA11 AP5B1 APBB1IP APOBR APOL3 ARAP1 ARHGAP25 ARHGAP27 ARHGAP30 ARHGAP4 ARHGAP45 ARHGEF1 ARID5A ARPC1B ARRB2 BCL3 CCDC88B CCR1
CCR5 CD4 CD48 CD53 CD68 CDC42SE1 CORO1A CORO7 CRTC2 CSK CTDSP1 CTSH CTSS CTSZ CYBA CYTH1 CYTH4 DENND1C DENND4B DHX58 DNM2 DOCK2 DOK3 EFHD2 EHBP1L1
EHD1 ELF4 ELL EML3 FBRS FCGRT FERMT3 FGR FMNL1 FURIN GAK GBP2 GMIP GNAI2 GPSM3 GRK2 GRK6 GRN HCK HCLS1 HLA-A HLA-B HLA-C HLA-E IKZF1
IL10RA IL16 IL4R IL6R IRF1 IRF5 IRF9 ISY1-RAB43 ITGAX JAK3 KHNYN KIAA0040 KLF13 LAPTM5 LCP1 LCP2 LGALS9 LILRB1 LILRB2 LILRB3 LITAF LRCH4 LSP1 LYN MAN2B1
MAPKAPK2 MGAT1 MLLT6 MOB3A MOB3C MVP MX2 MYO1G MYO9B NADK NBEAL2 NCF1 NCF1B NCF1C NCF2 NCKAP1L NFKB1 NFKB2 NINJ1 NLRC5 NOD2 NUCB1 OGFR OSCAR PARP10
PARP12 PARVG PIK3AP1 PIK3CD PIK3R5 PILRA PLCB2 PLEKHO2 PPM1M PPP1R18 PRKCD PSD4 PTK2B PTPN6 RAC2 RAPGEF1 RASAL3 RASSF5 RELB RHOG RIN3 RNF19B RPS6KA1 RUNX3 RXRA
SASH3 SBNO2 SECTM1 SELPLG SH3BP1 SHFL SHKBP1 SIGLEC9 SIPA1 SLC15A3 SMAP2 SPI1 SQOR STAT5A STAT5B STAT6 STK40 STX11 STXBP2 SUN2 TAP1 TBC1D2B TCIRG1 TEP1 TFEB
TGFB1 THEMIS2 TLR2 TMBIM1 TMC6 TMEM127 TNFAIP2 TNFRSF14 TNFRSF1B TNIP1 TOM1 TPP1 TRAF1 TRIM25 TYK2 TYMP UNC13D UNC93B1 VASP VAV1 VSIR WAS WDR81 WIPF1 ZC3H12A
